Activation Of APC/C And APC/C:Cdc20 Mediated Degradation Of Mitotic Proteins R-HSA-176814
Homo sapiens, Enrichr library Reactome 2022

Set type: genes taking part in a curated pathway
Resource: https://reactome.org/download-data

Genes (76):
PSMD3, BUB3, ANAPC2, PSMD14, PSMB6, CCNA2, ANAPC4, ANAPC10, UBC, UBA52, PSMC1, PSMD5, CDC20, PSME3, PSME4, CDC23, UBE2E1, PSMA6, PSMB3, ANAPC16, PSMA4, PSMB1, PSMA7, UBB, BUB1B,
UBE2D1, PSMC5, PSMC2, CCNB1, NEK2, PSMB8, RPS27A, PSMD10, ANAPC15, MAD2L1, ANAPC7, PSMA5, ANAPC11, PSMD11, SEM1, ANAPC1, PSMD6, PSMB10, PSMA8, UBE2C, PSMB2, ANAPC5, PSMD8, CDC16, PSMB7,
PSME2, PSMD9, PSMD4, PSMC4, PSMA3, PSMF1, PSMD7, PSMB5, CDC27, PSMD13, PSMA2, PSMB4, CDK1, PSMD12, PLK1, PTTG1, UBE2S, PSMC6, PSMC3, PSMD2, PSMB11, PSMB9, CCNA1, PSMA1, CDC26,
PSME1
